Organism: Homo sapiens
Source: ChEA3, ARCHS4 co-expression library
Content: the 300 genes whose expression follows the factor's most closely across public RNA-seq samples

Co-expressed genes (300):
SDR9C7, MRGPRX1, LCE3E, SP6, LGALS16, RNASE7, DMKN, DEFB103A, KRT23, PKP3, NLRP10, GRHL3, LYPD3, JUP, DEFB103B, DLX3, LCE3D, LCE1A, IVL, LCE6A, ZNF750, CRYBG2, ERVV-2, LCE1C, KRTDAP,
PRSS8, RAB25, LCE1B, SPRR2D, SPINT1, LCE2D, SPRR2E, PGF, EPS8L1, SPRR2G, XKRX, CDSN, SDCBP2, ERVV-1, SBSN, POF1B, CARD18, CRCT1, CDH1, TRIM29, KPRP, TGM1, PRR9, KLK7, PERP,
IL36RN, CERS3, MSX2, KLF5, DSC2, LY6G6C, ABCA12, SPRR1A, SLURP1, NECTIN4, CDC42BPG, TFAP2C, MAL2, LCE2C, GJB3, CLDN7, SPRR1B, KLK8, EVPL, FAM25A, GRHL1, ST14, KRT6B, ESRP2, SERPINA12,
SULT2B1, LY6D, TMEM54, LCE2B, ELF3, RNF39, WFDC5, DSP, KRT16, IFFO2, CWH43, LGALS7B, PPL, ESRP1, MALL, EPS8L2, PKP1, ERVFRD-1, B3GNT3, SPINK5, PGLYRP4, LIPM, SPRR2B, TJP3, KRT6A,
TINCR, GJB5, CRB3, RBBP8NL, SACK1H, LGALS7, IRF6, CBLC, CGA, FXYD3, ASPRV1, SACK1B, CNFN, CALML5, TEAD3, F11R, NCCRP1, ELMO3, BICDL2, MYH14, LSR, RAPGEFL1, FAM25G, DSG3, EHF,
ALOX12B, GJB4, GRHL2, CALML3, CLDN3, KRT18, KRT17, PGLYRP3, KLK5, NHSL3, SFN, CSTA, LCE1D, TENT5B, ITPKC, EPN3, SERPINB5, GJB2, ADGRF4, KRT6C, VGLL1, KLK10, KRT80, SPINK7, KRT9,
A2ML1, ENDOU, ARHGEF16, CDX1, RHOD, BAIAP2L1, SPRR2A, CLTB, RNF223, MYO5B, ANXA8L1, SACK1G, LCE1F, CCNE1, ALS2CL, LLGL2, KRT19, GIPC1, ALDH3B2, FAM25BP, PLA2G4F, CLDN4, MUC15, KRT14, SERPINB7,
FUT3, DSC3, ALOXE3, HR, ARHGEF5, MISP, PRSS22, KRT16P6, ATP2C2, RIPK4, TMPRSS13, HSPB8, PROM2, KCTD11, KRT8, NLRP2, NECTIN1, EPCAM, PLEKHG6, CYSRT1, SCEL, EPPK1, PCDH1, S100A16, CGN,
WFDC12, AP1M2, RBM47, S100P, EZR, GLTP, S100A14, SERPINB13, CDC50B, AQP3, ERBB3, PRR15L, CAPNS2, TINAGL1, ANXA8, ESRRA, MST1R, LCE3C, RNF225, TMEM79, KRT78, LCE2A, CYP4F22, DACT2, NET1,
CAMSAP3, LARGE2, XAGE2, DNMT3L, STARD10, PNLIPRP3, TMEM184A, HSD11B2, DSC1, PPP1R13L, TUFT1, LGALS4, CTNND1, GCM1, ATP8B1, PLA2G2F, SOWAHB, STS, TJP2, FGFBP1, OR4R2P, NR2F6, CCKBR, GPR87, ARHGEF34P,
PRR15, SERINC2, LAD1, TBX3, TMEM45B, PWWP2B, TRIML1, DUOXA1, SDC4, POM121L10P, CDH3, SPINT2, KLK13, DSG1, FHDC1, GALNT3, GGT6, FAM3D, PTK6, CAPN1, PI3, RHCG, TMBIM1, ACP7, KLF4,
DNAJC15, GRAMD2A, CDS1, MYO1D, OR5M7P, SSH3, IL22RA1, TMEM265, COL17A1, TMEM139, GATA3, MICALL1, GUCY2C, SOWAHC, IHH, LCE1E, KLK9, PLCB3, EPS8L3, IL20RB, VSIG10L, TP63, KRT16P4, B4GALNT3, PPARD

Transcription factor: OVOL1 (ovo like transcriptional repressor 1)
